Organism: Homo sapiens
Source: DisGeNET, all sources
Class: Disease or Syndrome

Score 0.1 to 0.3 (4):
- TNF (tumor necrosis factor)
- GATA2 (GATA binding protein 2)
- IL13 (interleukin 13)
- NOS2 (nitric oxide synthase 2)

Score below 0.1, mostly text-mined (5):
CHIT1, PTX3, TREM1, CLEC6A, CD200R1

Disease: Lung Diseases, Fungal
UMLS: C0024116
